Organism: Schizosaccharomyces pombe
Source: PomBase single-locus phenotype annotations

Genes whose perturbation gives this phenotype (1):
- pdb1 (pyruvate dehydrogenase e1 component beta subunit Pdb1): agg1-32 (unknown, Enzyme assay data) PMID:7851743

Phenotype: normal glutamate-ammonia ligase activity
A molecular function phenotype in which the observed rate of glutamate-ammonia ligase (also known as glutamine synthetase) activity is normal (i.e. indistinguishable from wild type).
Identifier: FYPO:0000914
Synonyms: normal glutamine synthetase activity; normal glutamylhydroxamic synthetase activity; normal GS activity
Parent terms: is a normal catalytic activity
